Organism: Gallus gallus
Source: Gene Ontology annotations
Aspect: biological process
Evidence codes: IBA biological aspect of ancestor; IEA electronic annotation

Genes annotated directly (1):
- NEFH (neurofilament heavy polypeptide): involved in, IBA; IEA

Genes annotated directly: involved in, IBA (15):
BHLHE22, PLP1, A0A8V0ZEX7, NEUROD1, NEUROD6, ATOH1, NEUROD2, NEUROD4, OLIG3, ATOH7, BHLHA15, NEUROG2, OLIG2, TFAP4, SLC25A46

Genes annotated directly: involved in, IEA (4):
- VASH2 (vasohibin 2)
- GRM7 (glutamate metabotropic receptor 7)
- CAMSAP2 (calmodulin regulated spectrin associated protein family member 2)
- ZPR1 (ZPR1 zinc finger)

Further genes annotated to more specific terms (187):
ECE1, SHH, PRICKLE1, OTX2, SEMA5B, NRP2, LOC121106448, RNF165, EDN3, EPHA6, EPHB2, PALLD, TUBB3, MAP1B, HMCN1, ANK3, EPHA8, VANGL2, SEMA6B, NELL2, LAMB2, CNTN4, CNTN2, DRAXIN, RAC1,
TENM2, B4GALT6, DOCK7, A0A8V0YGL6, SEMA4G, TRIO, SLITRK4, SSNA1L, CNTN6, MYO10L, NEXN, LGI1, MAP1A, L1CAM, ROBO1, LOC100858919, P09652, LAMA3, NTN3, BSG, PRTG, NTN4, ADAM17, DAG1, GATA3,
EFNA2, LOC421195, LOC107049953, CNTNAP1, EPHA5, LAMA2, RAB3A, PLPPR4, LAMA5, SEMA3DL, CCK, NPTN, FLRT3, WIPF3, SEMA3E, ISL2, UNC5B, HOMER3, NFASC, NOTCH1, LOC107054133, SEMA3G, LHX1, EPHB6, CNTN1,
ACTB, APP, PTK7, EFNB1, LAMC2, PPP1R8, DSCAML1, AFG3L2, SLITRK6, ENAH, SEMA6A, NTRK2, EPHA4, GDNF, BOC, GAP43, EPHA3, EPHB1, CYFIP1, SPG11, SMO, CDK5R2, FOXB1, SEMA7A, RAB10,
USP33, Q90610, EFNA5, NPTX1, SLIT1, ZDHHC17, CSF1R, NTN4L, CYFIP2, EDN2, RIC1, RAB8A, RELN, ULK1, LOC101750972, CTNNA2, LAMB1, ALCAM, VASP, SLITRK1, B4GALT5, NRCAM, A0A8V0ZAN4, EPHA10, LHX9,
DSCAM, SEMA3C, FOXP1, SEMA4D, SEMA6C, EPHA2, LAMA4, LAMA1, LOC101748153, KALRN, EPHA7, SPAST, NPR2, CHN1, PTPRO, NTN1, PLXNA4, LAMC1, ISL1, C9orf72, DCLK1, RYK, SEMA5A, KIF1BP, UNC5C,
MAP1S, ROBO4, SEMA3F, MDGA1, CELSR2, TENM1, NEO1, MYCBP2, CDK5R1, NTRK1, NREP, SEMA3A, ROBO3, CSPG5, NRP1, COBL, EPHB3, SEMA3D, LAMC3, SEMA6D, ACTG1L, ULK2, EN2, SLIT2, SEMA3B,
NFIB, CRTAC1, SEMA4B, UNC5D, SLITRK5, LAMB4, UNC5A, FZD3, ACTG1, SLIT3, STK11, APLP2

GO term: axon development
The progression of an axon over time. Covers axonogenesis (de novo generation of an axon) and axon regeneration (regrowth), as well as processes pertaining to the progression of the axon over time (fasciculation and defasciculation).
Identifier: GO:0061564
Parent terms: is a neuron projection development
Child terms with annotated genes: axonogenesis (184); axonal fasciculation (8); axon regeneration (2)
